Organism: Mus musculus
Source: Alliance of Genome Resources curated wild-type expression
Aspect: anatomical structure

Genes expressed here (8):
- Crabp1 (cellular retinoic acid binding protein I): (TS13, RNA in situ) PMID:1333403
- Hoxb2 (homeobox B2): (TS13, RNA in situ) PMID:7903221
- Fgf3 (fibroblast growth factor 3): (TS13, RNA in situ) PMID:8631508
- Jun (Jun proto-oncogene, AP-1 transcription factor subunit): (TS13, RNA in situ) PMID:12798298
- Cdh6 (cadherin 6): (TS13, RNA in situ) PMID:11748134; (TS13, RNA in situ) PMID:9126293
- Mafb (MAF bZIP transcription factor B): (TS13, RNA in situ) PMID:11532923; (TS13, RNA in situ) PMID:14517998; 2 more
- Crabp2 (cellular retinoic acid binding protein II): (TS13, RNA in situ) PMID:1333403
- Fst (follistatin): (TS13, RNA in situ) PMID:7821227

Further genes annotated to more specific terms (1):
Olfm1

Structure: future hindbrain posterior to rhombomere 5
Identifier: EMAPA:16286
Parent terms: part of future hindbrain
Child terms with annotated genes: future hindbrain posterior to rhombomere 5 neural fold (3)
